# iron-sulfur cluster assembly

Organism: Nakaseomyces glabratus CBS 138
Source: Gene Ontology annotations
Aspect: biological process
Evidence codes: IEA electronic annotation

The incorporation of iron and exogenous sulfur into a metallo-sulfur cluster.

Genes annotated directly (2):
- ISA1: acts upstream of or within, IEA
- YFH1 (ferroxidase): acts upstream of or within, IEA

Further genes annotated to more specific terms (3):
- CAGL0A00297g
- CAGL0M02629g
- CAGL0M07271g

Identifier: GO:0016226
Synonyms: iron-sulphur cluster assembly
Parent terms: is a metallo-sulfur cluster assembly
Child terms with annotated genes: iron incorporation into metallo-sulfur cluster (1); [2Fe-2S] cluster assembly (3)
